# cell part (part 3 of 3)

Organism: Homo sapiens
Source: Harmonizome dataset LOCATE Curated Protein Localization Annotations
Set type: cellular component
Association: protein-cellular component associations from low-throughput or high-throughput protein localization assays
Measurement: association by data aggregation

Any constituent part of a cell, the basic structural and functional unit of all organisms. (Gene Ontology, GO_0044464)

Genes, continued:
HIF1A, TNFRSF10C, PATE1, ZNF484, ATP1A3, ZP4, NUDC, NDUFS8, BCAP29, CDH22, RRM2B, PPP2CB, MRPL45, SEC62, MCRS1, MSRA, DLX3, ABCA13, CORO2A, PLXNB2, EYA3, DLG3, ADCY7, CASR, DLL4,
CSNK1E, GNAZ, ATRN, MSC, RRP15, PAM, MGAT4A, DOC2A, RECK, NPHS2, ARHGAP33, CHST9, PRDX3, TOP6BL, CHFR, PUS1, CHIA, KBTBD4, MAGEA10, VDAC3, FBXO31, TAP2, EDAR, EVL, FARS2,
DUOX1, SMARCC1, GATAD2B, ZNF549, DBR1, STK3, RBBP8, SLC19A3, YME1L1, OR51F2, PPP1R10, LRP1, RAB7B, ECM2, LMOD1, WDR36, MRS2, PCSK5, CIAO1, CLEC4F, BDP1, CDK11A, TGFA, LAMC3, MRAP,
NOL8, WRNIP1, TAF6L, CCDC70, PPP1R14C, IGF2BP2, PNMA8A, ZNF267, MDM4, MAN2C1, CSE1L, IL9R, KIF5A, GID8, DMRTB1, GALNT17, KCNJ10, ILF2, FIS1, COQ7, C2CD4A, ZNF138, SLIT3, NFKB1, EPB41,
PLAGL2, POLE2, TFB1M, RENBP, COX18, OASL, PIAS1, HDAC10, TYRP1, CABP4, APPL1, CDH7, MAP2, PHF6, CCN2, CXCL5, POLR2M, NLGN4X, KLHL15, HSD3B1, TRIM33, SNF8, EEF1B2, N4BP2, TRIM9,
PLAU, DIRAS2, UPF2, ELAVL2, HSFX2, CCT6A, IL12RB1, SSBP4, NELFCD, LRRC41, TSPYL2, CARD19, PLEKHH2, IL1A, LUC7L2, FBH1, FIG4, HSP90AB1, RNF113A, SYT4, SEC24C, SLC7A4, SMOX, CCDC8, CDH4,
TMSB4X, ZFAND3, TUBB1, XPO5, KIF15, TAS2R4, SLC22A7, ANKS1B, PLA2G2A, RHEB, ATP4B, MBOAT2, KIFAP3, KRABD2, TCF21, UGT1A8, ADGRA3, LRP6, ATAD3C, GPR26, MAP7D1, CCNL2, PSMA7, CDKN2B, HSD3B2,
KDM4C, ASPSCR1, PCDHA8, ABHD10, GJA3, GIPC1, AP1B1, MUTYH, EPB41L3, HSCB, ANP32A, PCDHB14, ZNF558, OPRM1, APH1A, ANKRD27, HPGDS, CLCN7, SLC25A14, OR4N2, DYNC1I1, CLTA, PARP4, MAP1LC3A, FSHR,
RASGRF2, SNAI1, GSTM2, DPM3, RPL23A, POU3F3, CCT6B, ACOT11, MAP4K3, RGS3, TTYH2, TPSG1, NME3, GATAD1, LSP1, DSC3, LOX, SLC1A2, DDR1, RNF180, SMU1, SLC16A1, P4HTM, HBP1, MMADHC,
RFXANK, PKIB, TRAPPC2, ZXDB, ZBTB25, NUSAP1, MAP3K2, CCR1, ALKBH2, NFKBIB, AKR1D1, MEIS1, SLC4A3, CRYBA1, SEPTIN7, SIRPA, LIG3, KLF3, MRPL51, MAPK9, CALCR, SLC26A4, SMAD2, POGLUT2, CYP1A2,
SP7, JPH4, OXT, KLF13, PDPR, ZNF793, EWSR1, PDCD1LG2, HNMT, RRS1, DMBT1, PHF8, TAF5L, KIF23, OR2A4, RBCK1, RTN2, NRCAM, FOXN2, AICDA, PCYT1B, LMAN1, CCM2, B4GALT5, DHRS4,
IL24, TRAF3IP2, PDX1, CYLC2, RPS24, BTBD2, NQO1, G6PC1, ELAC1, MATK, RPL3, NUDT21, STXBP2, HRH2, ATP6V1G2, GGT5, STX18, DSCR8, RAB24, CAPZB, DGKA, NDUFB7, AKR1B1, GCN1, GHITM,
CUL4A, PCDHGA7, GRK2, SCUBE1, UBE2G1, IKBKB, PHF12, KCNB1, BSG, SORCS3, POR, CPEB1, CBFA2T2, PEX19, BCL6, ALOX12B, CNTNAP3, VWF, ORC5, ERCC6, MPL, TGS1, GRHPR, RFTN1, EIF4A3,
TLCD3B, ADGRF5, TNK1, CYTH1, CILK1, AFG3L1P, ZBTB39, PYHIN1, TFG, DLX1, ASAH2, FTSJ3, CDY1, PSMF1, GTPBP3, AHR, SLC25A47, CCR4, CERS1, SLC30A4, NDUFS7, GAA, ENOX2, DHX40, GANC,
UBR5, GAP43, GSX1, POGZ, VPREB3, TRIM6, KLK6, NDUFB8, GALNT8, PPP2CA, TAS1R1, ACAA1, DGCR8, SREBF1, CDX1, PTPN4, PSMA1, ZAP70, HOXC12, KIR3DL3, NDUFC2, ZNF256, DDX5, PMP22, ACVR1B,
UHMK1, UFD1, FOXO1, EXOSC4, DDN, SAG, BCCIP, MAGI1, CHRM1, GALM, VLDLR, TFB2M, RAB25, KPNA4, CLINT1, PCBP2, CDK1, SQOR, GLI4, ESRRB, PEX26, PPP1R7, B3GNT4, PGM5, PDXDC1,
PXN, F2RL2, BCS1L, CDX4, PABIR2, NME8, ALDH5A1, GP2, RXRB, GNG7, CHAF1A, LAPTM4B, KDSR, NHLH2, TOMM7, SLC25A46, GTF3C4, PPIC, EID2, PGD, NUBP2, IFRD2, ZHX3, MAD2L2, NAXE,
MRPL57, YES1, PANK3, UBQLN1, PHLDA2, NDP, IQCK, ACTR3B, SCEL, ENTPD3, RRM2, EFNB3, RGS14, RAPGEF1, AQP6, APOLD1, SOS2, CLSTN3, STK16, TEKT5, CDH16, HOXA1, FBXO38, PITX3, GALNTL5,
IFT46, DLK1, CHMP4A, GNA14, ATF6, ADNP, ARID1B, SCARA3, OLIG1, PLA2G2F, INTS14, SHMT1, SEC14L2, TIMM22, ABO, PDGFRB, RAPGEF5, ANXA3, PEX6, CYP27B1, GSTT1, APPL2, ZNF20, KRT83, ICAM4,
MTCP1, ID3, RHOT2, LBR, FOLH1, SOCS5, GJD3, NIN, KEAP1, GFRA3, NDC1, ZCRB1, TRPV3, E2F7, ZSCAN10, HIP1, RGCC, YTHDF3, PRDX4, DHX38, DECR2, YARS1, CAPRIN1, EIF1AX, HMGN5,
ZNF205, KMT5B, FGF2, DIAPH1, IPCEF1, SYT5, NOL4, B3GAT2, ATP6V1E1, ELL2, BCO2, TAFAZZIN, STON2, ERCC2, JPH3, RCHY1, PICK1, NOP58, PGAP6, GRIA2, HOXA5, PPP2R3C, AGER, PON1, NOB1,
SERHL, SCAND3, CROT, DPP7, NKX6-2, KRT32, FDPS, L3MBTL4, SCAND1, STAT5B, MLX, CTAG1B, CREB3, CPE, SPZ1, FBXL16, BLOC1S5, GCC2, SVOP, CYP2C8, GLRA3, RAP1B, RAD54L, ALOX12, DNAAF4,
RALGPS2, RBL1, CRIP1, OGT, PCDHGC3, FABP3, CASQ1, ZNF148, MYBPC2, COPS8, POLR2C, BLOC1S3, MEX3B, CRIM1, TM7SF3, ANKRA2, SPTA1, PSMA5, NPR3, ASIC2, KALRN, SPPL3, HNF1A, TPP1, HAUS7,
PRDX6, PAPOLA, MLH1, LCP1, MMP15, CAPN9, TJAP1, HNRNPH1, JAM2, TOB2, TOB1, PHC1, GPR107, HCN2, BCL2L1, BCOR, SLC9A2, HTR1A, CLMP, ZNF202, SLC12A4, ZRANB3, APBB3, RPL9, EIF3C,
TFAP2A, CKB, DPH3, GCNT4, POLDIP3, AURKC, KRT38, NDE1, MRPL35, NOL9, PCGF6, XPO1, SLC29A1, PALM2AKAP2, STXBP1, SSTR5, RNF170, DRC3, UQCRFS1, GMIP, ZNF479, KCNQ3, EPB41L4A, SENP3, CAT,
USP44, COPS2, P2RY11, AGO4, ERG28, MAT1A, SLC2A8, SAR1A, DHCR24, E2F2, SLC8B1, MYO5A, REEP6, HJV, SLC4A7, ORMDL2, MZF1, TFAM, SLC2A11, MYO6, VASN, STXBP6, PANK2, CYP2A6, RPLP2,
RAMP2, SIX2, SYCP1, FLT3LG, WBP4, AIMP1, NR1D2, PSD2, GAR1, TAPBPL, LALBA, STEAP3, SCN2A, RABEPK, MRPL1, CALCOCO2, TPMTP1, GHRHR, USP39, THG1L, SLC2A13, PHF5A, LEMD1, GMDS, TIFA,
MYCT1, TRIM22, ZFYVE9, HIPK3, CREB1, MYO18B, TDP2, RHD, LMTK1, ZBTB43, ATF5, DALRD3, SETD2, MRPL47, POTEG, KCNN3, ZWINT, HNRNPK, PLCD4, CNDP1, SLC38A2, ZFYVE26, SULT1C2, C1D, ZNF550,
ZNF688, SPRR1B, SCAP, ANXA9, MBTPS2, HLA-DRB4, ACTR2, TRIM35, DSP, LY6G6F, ARHGEF7, INTS6, INPP5D, LGALS1, TCERG1, CACNG4, DNMT3L, COG1, BMS1P9, KCNQ1, SMPD3, WT1, CYP1B1, TBPL2, KRAS,
OR8A1, MAST1, LNPEP, SSBP2, TFDP2, NEBL, COX15, CSK, ZNF768, RAB27A, SERPINB2, MTRF1, GPR68, TEAD4, PML, HDAC11, BBS4, MAPK11, THOC2, SLAMF6, CD163, CIZ1, APOA1, RFX3, AP3B2,
KIF3B, TTLL13, AVEN, CDH20, OSR1, ESYT1, YY1, PTS, DDO, KCNQ5, NKX6-1, MYBPC1, SH3BP2, GJB1, SCN4A, GCNA, TRIM10, FGB, KLRK1, RAD23B, RASGRP4, CA2, ARAP3, RPL22, ITGA11,
AK4, PTCH2, FASTK, TTLL5, NOP2, ABCD4, ITSN2, RAB14, TUBGCP5, SLC31A1, TPTE2, NONO, EPHB1, DCTN2, ZNF596, PLCG2, CYC1, SPTB, CRCP, ZNF326, ECI1, PNPLA6, HOXA4, PHLPP2, GABRR1,
RASSF1, SLC22A9, ZC3H14, RAB2B, PLIN2, OR2T11, PIN4, HSPB2, CLASP2, PTPRN, SLC18A2, SUFU, NOSIP, ELF2, DMD, IFI6, IPO8, S1PR5, PPP1CB, PCDH11Y, AGPAT4-IT1, CD28, SSH2, PPARA, ACTA1,
NF2, RPLP1, KIDINS220, GOLGA8B, KLHL18, PSENEN, OSBP2, FLT3, RERG, DPH1, MRPS16, HNF4A, H2AC14, ARFGEF1, BLMH, RYR1, PROM2, IL27RA, MET, CMTM8, WNK1, KRI1, ZXDA, LDHB, CAPN5,
IQCN, MCCC2, ADGRE3, PPFIA4, MDFI, TERF2, GMEB1, PHKG2, WWOX, SCYL2, ARIH1, ENTPD1, RBM4, MRPL9, DGCR2, AXL, CAB39, HCST, NSMCE1, TEP1, GPSM1, SLC17A4, PKNOX1, TWIST1, OPN1SW,
PEG10, DAO, RNF13, ZNF280A, AP3S2, MADD, NDUFA1, ALAS2, ASCC2, EDEM1, NMT2, PLPP7, ASGR1, ARHGEF12, SETD7, HYCC1, SIGLEC15, OR51B4, ELOB, SYNPR, KCND2, ABCF2, TYK2, RFX4, ZFP62,
CEACAM4, HNRNPUL1, IP6K1, FOXB1, FUT6, NCK2, MYT1, GPR50, ATP5F1A, NTAN1, ILF3, PPP2R5C, GNB5, CEP89, DDX39B, TRIM74, SLC25A22, GBP2, UGT2B28, TSNAXIP1, NTRK3, EIF2AK3, OCIAD1, MSRB3, VAV1,
FAF1, CABIN1, SLC6A14, ZNF606, MIF, POLR3K, SRF, SKP2, CLDN17, ERP29, SEMA6D, BMAL1, ARC, PPP2R5E, ENTPD5, EIF3H, VPS45, SRRM2, SREK1IP1, RPL34, TOMM70, RGS4, CFAP410, PLXNA3, YWHAZ,
DSC1, ETV1, ACER1, SLC22A5, NDST3, PRPF3, SS18, FOXD2, TPTE2P2, MUC6, GLRX5, ATP2A1, DIS3, MCM8, SOCS2, BRSK1, NUP37, ARPC1B, FXYD1, ELANE, CBX6, CCT4, CTSE, MGMT, TPSD1,
FUCA2, NBEA, BST1, HSPA13, EFNA1, HSPA4, GGA2, CD320, ADPGK, TNF, CA9, R3HDM2, BACH1, NOX1, TUBA8, SFPQ, COLEC10, TRAPPC8, TREX2, ATP6V0E1, ADRA2B, ATRNL1, KCNQ4, RGMA, HNRNPH2,
ATP6AP1, BRI3, DSCAM, C1QTNF8, OR1M1, GAS7, SACS, KCNJ11, SORT1, ORC6, PQBP1, SCAMP1, LGALS14, CCR9, IL5RA, DLL1, KRT72, SLC35D2, NUFIP1, UTP11, HTR2A, GNAO1, ICAM1, STAT5A, BMP5,
RETN, UBR4, LGR6, LHX3, TXNL1, TNFRSF8, FCGR3A, PIGQ, LAMA2, TPPP, FGF12, CLDN12, SYT14, GPATCH3, NUCLEOLIN, FAM234A, SRM, B4GALT7, RPS27, B4GALNT2, PTGDR, PARG, HBD, NPTX1, HOXD11,
MYO5B, PNMA1, ROR1, TST, ADORA2A, PIK3C2G, MC2R, BICD1, MAPRE2, DOCK3, CAMKK1, HHLA2, KCNH3, AGK, INTS10, VSIG2, LINGO4, CST7, CLDN6, DBT, BACH2, ZNF124, PRDX2, LBP, SUSD6,
VSX2, NLRC3, EIF2S3, SKP1, ATMIN, PHOX2B, CYP1A1, ST13, NANOGNB, BMPR2, PTPRS, S1PR2, PCDHA11, IFNGR2, INSR, GPM6B, GZMK, HSFY1, AFF1, TCF15, TLE2, PRPS2, EREG, PLA2G5, SCAF11,
ACSM2B, POLE4, RAB33B, KLK10, HEXIM1, HEXB, TNFSF14, CLSPN, SNX17, HSPA1A, DRD1, PPFIA3, PON2, PAK4, ZDHHC8, LMNB1, PELO, LIPH, SERPINB8, NEIL2, PIAS4, PDE4A, PTGES3, DNASE2B, RIMS2,
BIN2, ERN1, MTMR10, ODAD4, POLI, PLCZ1, ARID4B, ACTN2, ZNF132, CHODL, KHSRP, PHF2, MCHR2, CCS, CNGB3, CAV3, SYNPO, PDLIM4, IRS2, AASDHPPT, THAP10, CDC42EP2, LIMK1, GASK1B, NEU3,
PDLIM2, MTF2, MLC1, DET1, HADH, WDR3, PRIMA1, SMARCC2, PKD1L1, ATF3, AOPEP, SSX5, RAB11FIP1, CANX, UQCRC2, FKBP7, DAZ1, S100A2, JUNB, MR1, EIF3G, SLC5A3, VPS11, OR3A2, ZBTB38,
REXO2, ZNF285, MAOB, LUZP1, CLMN, MLLT3, PDCL3, NEO1, C1QTNF12, ACP5, RXFP3, CDH9, ARX, ACAD8, POLE3, ZNF280D, TARBP2, WDR18, SMARCD2, BSN, ABCC3, GLP1R, LRIG1, OCM2, ADSS2,
LETM1, CDH23, GUCY2C, PLCG1, SUPT16H, PMF1, NECAB3, P2RY2, ACBD5, DBP, CSNK1G3, ASH1L, MYH2, COPE, RASA1, C1QTNF1, CDK5, CLEC4E, ZNF200, JPH2, MGAM, NLGN3, EEF1A1, OR1G1, PRTN3,
MTNR1A, CPEB2, POLL, TRIM16, HOMEZ, INSIG1, PLRG1, CD200R1, TPST1, TRPC5, TCAIM, FABP7, ITGAM, UTY, SIGMAR1, GRIK2, TRIM3, DHRS2, EPGN, SF3B5, DYNC1LI1, TLE5, ZBED2, CAPZA3, SLC19A4P,
ARHGAP4, CD22, CA10, MYB, CSRP2, RBMX, FCAR, CASKIN1, MID1, DCTN6, ZFX, ZNF721, RAD54B, DGKZ, EEF1A2, OSCAR, USP18, RBMY1B, KIF2A, CD36, ARCN1, ADRB2, PGAM1, MIB2, CHMP2A,
ADAMTS13, PNO1, MEGF8, TRPV2, HDAC4, CTNNBIP1, DGCR6L, TMEM130, ZNF121, RAB6B, KIFC3, TPR, RASGRF1, WFIKKN1, ENO3, SLC30A3, KIN, ZFP36L1, TYMS, ESRRA, CLEC4A, EXO1, DST, GTF2IRD2B, PNP,
MIPEP, CLDN7, RBL2, CCDC90B, ZSCAN29, PVALB, CDCA4, RPS3A, ATP7B, ZBTB9, HIVEP2, PCDHB5, FIBP, RDX, SNRPN, OR51E1, KMT2B, PLP1, STEAP2, HLA-DQA2, HOXC11, SLA2, OR11A1, ING4, YTHDC1,
CTSB, AP2M1, ABL2, POU2F1, PAPSS2, CLN8, KCNN2, NDUFA13, TMPRSS3, HOXC13, THYN1, TPI1, TRIM44, HELZ, TENT4B, ZNF248, SOCS1, ALG6, RAB17, DLD, ZCCHC14, TMSB15A, RNASE2, F2RL1, ZNF334,
DUSP5, PDE11A, HORMAD1, NNT, MIMS1, DEK, SLC5A1, RCE1, GRSF1, BBC3, SLC17A5, ATP6V1B2, PTPN9, SIDT2, OR5AN1, TEX14, PDHA1, ANTXR2, HOXB8, ZNF785, BLOC1S4, TPTE, NOVA1, NFS1, COMMD1,
TET1, SLC7A2, E2F8, SMARCAL1, HLA-DRB1, ABCB11, MYADML, PTGER4, SUB1, TIAM1, AVPR2, XBP1, FKBP3, TLN2, DHX16, HECW1, SGCZ, B3GALNT1, XAGE1B, BTK, BST2, AR, DTX3L, MT1X, FILIP1,
SLC13A5, SFTPC, CAMK1, NDST1, DLX2, TCEAL5, PCDHAC1, EFTUD2, KCNJ9, ELOF1, NOL7, KRT13, EZH2, GSN, RIPK2, ADAM28, GJA4, CBY1, PXT1, TRAPPC6B, H1-3, CNN2, ADCY1, PWP1, ZBTB21,
MEP1B, SLAMF7, UPK1A, ELP2, DCUN1D4, LPL, GLE1, PNMA2, PTPN21, LDB3, ACADS, GFM2, RBMY1GP, SCN3B, HDAC6, ANKS3, USP7, ST8SIA2, NMNAT1, DHX9, L2HGDH, ADAM19, LUC7L3, LMNB2, PPP3CB,
CDON, ZIC1, TCF3, ZNF787, BAZ2B, RAD9B, OSBPL3, SNX16, SLC2A6, REST, CASP9, RC3H1, GRK4, PNN, DMPK, OR10A6, TLR8, TASP1, NEU1, SP6, EML4, DMBX1, SP5, NDRG3, ANAPC4,
ZNF592, YAF2, CSRNP1, VRK1, CLK3, AKAP13, MLKL, MOS, TRIM23, KIF5B, RPS6, EIF4A1, BTG3, S100A3, PTPN3, ARID5A, HSPH1, NT5C1B, RIF1, SPRR3, ELOVL4, UTS2R, PSTPIP2, GORAB, SNX10,
WDR7, MTIF2, GSTO1, ATXN7, ATXN2, RHOBTB1, IL1RN, TRIB1, DNASE1, RPL10, GLI2, SYT1, EIF5A2, CDH26, GABPA, NRF1, ACOT4, KCNRG, VKORC1, TGFB1I1, TP53TG3, CXADR, IL2RA, RAB10, HINFP,
WDCP, OTUD7A, OR6F1, SLC26A9, FOXD3, PRKD1, PLA2R1, BACE2, CTNNAL1, GART, OSBPL1A, PACS1, SORCS1, CES2, LDLRAP1, HLA-B, SYCP3, FOXK2, MEOX2, UBE2E3, SULF1, ANG, UTP18, OLR1, AMBN,
ZNF44, ATP5MC2, CD46, METAP1D, TMEM9, SOX4, ZSCAN16, ALDH3A1, DRP2, BID, ZNF668, BMI1, ABCG1, UBXN11, SNX4, SF1, CACNA2D1, RTKN, FABP5, CHST4, BUD23, UGT2B7, POU3F1, PAIP2, ZNF300,
ZMAT2, HNF4G, HDAC5, MNAT1, TXNRD2, SLC25A52, HPCAL4, PACSIN1, PSAP, EIF2B1, SLC25A29, CMTM2, PCK2, DCBLD2, WDR37, ACAD9, FGR, EFNA4, HOPX, ATRX, KLK7, CLC, DYRK1B, DNAJA3, ZNF747,
GRHL3, ARRB1, SLC20A2, ZNF274, SDF4, UBL3, C1QTNF9B, CDHR1, PSMD13, BCL3, MED26, PARVA, PRICKLE3, GLIS2, PERP, PPIL2, NEURL1, CGGBP1, CD151, LCTL, GC, SLFN13, CHCHD1, CITED4, SPINK2,
GMEB2, DNAJC14, NLRP6, TULP3, ITGA3, PCDHA7, SNX14, MCM6, NEUROG3, GP9, PIP5K1C, SLC25A13, MFN1, PTDSS2, P4HA1, EBF2, DNAI1, TCL1B, SLIRP, RPA2, PITPNC1, SPTBN5, HOOK1, STAM, ZNF329,
TLR7, TRAP1, KLHL4, SLC22A2, FCRL2, SPATS2, S100A6, RNPS1, HDGFL3, TBC1D2B, GALK2, MRPL40, KRTAP4-5, SCGB1A1, PLCB1, LOC81691, VCAM1, EDC4, ZNF512B, LRRC8C, RBM19, NECTIN3, DYNC1H1, SEC24B, CDCP1,
PRICKLE2, RAB37, PCBD2, MID2, ELL, MYO1G, BCLAF1, MICU2, DACH1, TBCA, DGKI, CRYAB, RAB27B, USP48, HOXB9, NUP58, CIMAP1A, MUC1, ADAM33, HGF, ADCYAP1R1, RHOQ, C1QTNF6, MTDH, PPA1,
YPEL2, RRAGB, TMX1, FBXO7, EPHA8, TBX5, PYGB, PSMA6, KLHL25, ZSCAN22, DTX1, TRIM36, CYP26A1, ABHD14A, USP6, AGTR2, EHD1, NICN1, BMPR1B, RBM23, ZNF75D, TMED1, SLK, HOXD8, ZBTB24,
LHX6, SCNN1D, CCAR1, PTP4A2, SAP130, NGRN, ZMYM5, GTF2IRD1, RNF139, PRKAR2B, MTG2, ZSCAN32, REG1A, SYNJ2BP, DHX33, MRPL37, SYVN1, GTF2H1, DSG3, SRP14, SPATA31H1, FOXR1, FFAR1, RNF24, ERCC1,
HOXB3, FGFR2, DIRAS3, SMARCA2, PLA2G6, IRF7, EHMT1, PRKG2, MYCBPAP, GPR135, TMEM168, RAD18, ATF2, EXOSC8, CCND3, WDFY3, ZNF560, KLRC1, BAALC, SCN5A, RBM11, KTN1, CACNG5, S100PBP, DYNC1I2,
MMRN1, PPARD, DNAJB11, GTF2A1, FPR1, TRPM6, SLC37A3, PKMYT1, HMGCL, SLC26A11, SHOX2, SMPD1, SLC22A3, PARD6B, RET, MRAS, ADGRB1, MOAP1, NFIL3, SEC22C, KIR2DS4, STARD4, PPHLN1, AKAP9, SLC16A8,
TERF1P5, CYP46A1, GRWD1, EHMT2, FBXW7, LYVE1, DNASE1L3, CYSLTR1, THEM4, RANBP3, KCNV2, YIPF4, KCNG4, DLGAP4, KCNE2, NOTCH4, AHNAK, ARF6, GTPBP10, ALDOA, PIGO, AURKB, PANX1, ASIC3, ITGA4,
CREM, NEK7, UBN1, ALG8, PPIL3, NTNG2, SLC6A15, FBXW2, PSMB7, RGS5, SOX12, OLFM3, ZIC2, ALG10B, DDB1, RPL14, DSG2, NUP98, ASCL3, CXCL16, QSOX1, SRPK3, CELSR1, RDH10, LPAR5,
STAMBPL1, MME, BABAM2, ANXA11, GON4L, PCDHA2, CRISPLD2, MAP3K7CL, EPB41L2, TXN2, BBS2, NMRK2, LIPI, SLC25A15, SREBF2, KLC2, ADORA2B, ITGA1, SLC6A20, ZAN, ENPP1, CA8, PCDHAC2, ABI2, FCGRT,
NUP88, EZR, ITM2C, TAF9, TUBA3C, RFX7, PFDN5, ITGB3, CALD1, PALS1, ZNF772, BRD4, RXRA, ZBTB17, THOC1, SLU7, CD1C, SERPINB5, PPFIA2, LY9, GAK, JARID2, RHOC, JAK2, SLC26A1,
UQCR11, MAP4K2, PURG, DGKH, PRRC2C, MAN2B1, UBE2J2, PLEKHA1, ALDH18A1, CHD4, NEK11, PTPRF, POFUT2, OGN, CKMT1A, RNF144A, MBD4, TUBG1, CHRNG, TCEA2, EN1, KHK, KIF1B, SMG6, SV2A,
NR1I2, RSPH1, STAR, ABR, RAI14, ITGAE, YWHAE, CECR2, FEZ1, TPBG, AQP3, ID2, ARPC5, ATP6V1G1, LATS2, POM121, ITM2A, CACNA2D4, DDX43, TFEC, RAF1, NGFR, AFAP1, GPD2, EFNA2,
STAT4, FLRT2, SPNS1, CAPN11, ARL2BP, EIF5A, PPP1R9B, FYB1, CLEC4G, OR7C2, FBXO11, PLA2G1B, LOC102725016, PDSS2, UBA6, TRAF7, MANEA, MYO18A, CACNA1B, WAPL, CCR8, FNDC4, S1PR4, MAP3K7, C19orf47,
PSMD9, LST1, NLGN2, SLC31A2, TRMT1, RPL36, TNIP2, CLDN15, KIF25, BLVRB, LIAS, ARHGAP8, PCIF1, MRM2, NKX3-1, RAC1, PPP3CA, BEST1, FUNDC2, CD4, CLK4, PPP1R12B, UXS1, HOMER2, SALL3,
TMA16, ARHGAP32, COG7, AIF1L, VPS35, ZNF519, FAM90A1, RNF20, APRT, PTGFRN, NUP85, SIRT5, OR10G7, FABP4, ACO2, ARL8B, ZNF34, TNFRSF11A, CLIP1, MRPL55, PPM1J, GMPS, RBMY1D, PARK7, AMH,
PAEP, NT5C3A, PDE1A, PSMA8, SCNN1A, PREX1, DEDD2, CRB2, FRMPD2, CLPP, ADAM22, BHLHE22, THBD, RTN3, CUTA, TRIM56, OSTF1, KANSL1, P2RY12, ZNF335, SLN, TOP2B, TCL1A, C1orf35, STAU2,
MTTP, ZNF140, MTERF1, ZNF266, REG3A, IMP4, MBTPS1, HUNK, TRPV1, TLR6, FLRT1, CSF3R, ABLIM2, BRAP, TRIM46, NCAPD3, ALG10, RPS14, APBA3, SLC22A12, POLR3H, RPS6KA4, PSAPL1, TP53INP1, AKAP8L,
MRPL11, CA5B, ADAM17, POLR2J, VAMP1, CHRNA5, RBAK, PEX11B, C1QBP, PCDH10, CRABP1, HMG20B, ADAM7, AKAP11, COPB2, CELF1, SLC30A8, FAM135A, PIK3R1, RGS20, GYPC, MRPL52, CARHSP1, MNS1, UPF3B,
CHN1, NPC1L1, CIITA, INO80B, MARK1, INTS11, TESMIN, TPX2, GPS1, IGSF3, GPM6A, PITPNM3, RIPOR2, SDC1, UBA7, DLG2, ZSCAN21, DMGDH, HDAC8, CFAP184, DDHD2, MARCKSL1, CAMK2D, VPS29, CSF1R,
TAP1, PRNP, ZNF396, ME2, PCNA, B4GALNT4, PINX1, VEZT, DIMT1, MRPL4, ZYX, ZNF366, GTF2H2, CSNK1D, UTP15, LRSAM1, BCL2A1, HNRNPA2B1, IER3, DDX42, CD2AP, EEA1, SNURF, TMEM132A, SORBS1,
NASP, ASPA, SPATA9, RFC2, RRH, SAV1, PRMT1, CENPV, ACVR2A, ASPM, SLC2A2, TK2, GNB4, L3MBTL3, CD72, IGBP1, GRK3, MEF2A, HEBP2, ALG2, KNTC1, PVR, HIPK1, RNF146, NOTCH1,
IQCE, HOXA10, TCF7L2, MRRF, BIRC7, HBE1, ERBIN, HDC, EPHB4, AP1M1, ARPC1A, F2R, CD302, SRPRB, NFATC4, KDELR2, MYL10, ZNF19, RFC1, RRAGD, C2CD4B, SLC25A16, SDHB, GRIK1, MMP17,
KCTD13, RIT2, RAG1, PREB, MYCL, ZNF786, THAP7, GCM1, GNG10, ZKSCAN8, ZNF277, PRIM1, ZDHHC3, LTB, HSPB8, TLR2, IDO1, MBD1, SRD5A1, ERCC5, LOC344382, SYT13, RRP9, CTBS, HLA-DPA1,
MDM2, DMRT1, SYPL1, CAPG, UBE2J1, VPS72, CAGE1, ZNF559, TKTL1, PLK4, USP20, PAK2, DDOST, RUNX2, VDAC1, LPIN3, SNX29P1, CPNE6, GAL, FATE1, H4C7, PITX2, DEFB118, TM9SF2, TNFSF11,
TNFRSF12A, ZNF528, SCG3, CLEC11A, PPP2R2A, CXCL11, KCND3, PTP4A1, TUSC3, BARX1, GRIK4, ARL6IP4, HNRNPDL, ADAM2, STRA6, OXR1, AQP8, COPG1, GPAM, MRTFB, DNAJB9, ZNF142, TGFBR3, HACL1, IMMT,
SF3B2, SOX5, ST3GAL3, HLA-DQB2, SLC11A1, OR2Y1, CYP2B6, GLA, MAGEA4, PEX5, FLOT1, ANKRD11, PCDHA10, CDC7, NRDC, PARP2, DTNB, TMPRSS4, CD1E, FOXI1, IRX4, TLE4, GLRX2, RABGAP1, PILRB,
TNFSF10, MAPRE3, MYOD1, KCNG2, CEP192, INPP4A, LETMD1, BLOC1S6, IFNAR1, SLC35A5, GCNT2, ADK, EGLN3, ELMO2, RNF144B, GPRC5D, ITGAV, PNPLA8, NDC80, MMP25, PDCL, CD14, PIGH, SCIN, SNAPC1,
IL15, UBE2C, CHAF1B, DRD2, INHA, IGSF6, SLC9A3, CD247, LY6E, KCNN1, ARSF, GUK1, LMAN2L, BOP1, PPP1R9A, HEYL, ATP5MG, CDKL1, SREK1, RALGAPA1, TNNI2, ALPL, FAAP24, KRT85, ZNF318,
AKAP12, BUB3, CNTRL, DDX51, HOXB5, GCDH, ODC1, MTAP, TRIM24, PLPPR1, DCAF10, NRGN, ZNF395, CASP14, DPYSL2, GSTM4, GNRHR, MYO1E, SUGP1, CLTC, RPL11, ADGRA2, HIC2, CA3, CDS1,
TOMM40, BAP1, G3BP1, FKBP4, RPS6KC1, TUB, TFF1, RPAIN, EGFL8, SYNJ1, NAV1, CNTN4, COMT, EPB41L4B, BAG6, HMMR, CLCN5, TXNDC5, RNF8, MOGAT2, RNASEL, SLC6A9, TRIM41, WBP11, ZNF92,
SPATA2, OTUD7B, DDX11, MTMR12, POLR1F, EXOC3, P2RX7, ZRSR2, CRK, CAPZA2, TP53RK, XPNPEP3, LYN, IARS1, GLG1, PSMD2, NDUFA8, PPP2R1B, COX6A2, SNU13, TNRC6A, CALML3, PJA1, CYRIA, VILL,
NDUFAF1, CCNT1, MRPS11, SMARCA4, KPNB1, IKZF3, SGMS2, WDR12, GLT8D2, MYO1C, ELP4, DLX6, ARL2, MED27, RAB11FIP4, NSL1, VAMP7, ADCYAP1, SPAG6, APOE, FAM193A, CDH10, OPTN, TOR1A, ZNF547,
MTCH1, PTPN12, HSD17B11, RAVER1, HSD17B8, COQ8A, NDUFA5, CFTR, CNTN2, PTBP1, MEIS2, ENO1, ISCA1, GGT1, GCKR, PSIP1, FKBP1A, SLC1A1, CARD8, RAX2, CDH17, AKR1E2, CD48, CYP4A11, PGAM2,
HSPA9, SOCS7, OR10J3, TSR1, TIGD6, BEX4, ADAM9, YWHAQ, HMOX2, NME1-NME2, NOL6, FHL1, ALDH1L1, DHX15, POU3F2, EXOC4, TIMM13, LMAN2, CCNO, CYFIP2, HOXC9, CACNA1F, ZCWPW1, PCDHA1, CELSR3,
ACHE, RNF111, CYGB, USP24, KCNIP2, ANTXR1, ABCD2, CISD2, GPBP1, AP3M2, RPS3, STAT2, GALNT3, SURF6, OSBPL5, PNMA6B, PXMP4, INPP5B, EEF2K, TNFRSF25, JAK1, CNGB1, SIM2, TRPM1, RPS19BP1,
ACADVL, PAK5, RPL12, BSND, CETN2, CHM, TNFSF13B, PAPPA, BCKDHB, AFP, PRCC, IFNAR2, RBMS1, NPM1, RAD51B, SIVA1, CYP2E1, SLC8A1, VPS4B, CCR3, EFNB1, RLIM, SGK3, SRSF10, PAK6,
TIA1, RCVRN, SPAG9, SPEN, PTPRC, PRKAR2A, CASP10, GTF2IRD2, MAOA, RRAGC, NPY1R, SOX10, ZNF43, CPSF4, CYP26B1, DNMT3A, GOLT1B, DDX56, MPHOSPH8, CDH12, MST1R, ZC3H7B, ZNF543, DOCK2, SUDS3,
NTRK1, RPH3A, ENTPD2, PAK1IP1, ARHGEF10L, SH2D1B, LSM5, SLC6A16, ANKFY1, GTF2H4, NOL10, ZNHIT3, ZNF208, NRN1, ARSD, CYP27A1, EBP, SDAD1, CDKN1B, PSKH1, GALNT14, PPP1CA, SHC1, DAZ2, GCAT,
DIP2A, DISC1, TOP3A, SLC51B, GET4, LAG3, MYD88, PSMG1, MARCKS, PCDH15, BTC, GPRC5A, AEBP1, RIGI, QSOX2, CD53, OR51B6, ARAP1, TANK, RHOG, MEF2C, AKAP7, ARHGAP36, CENPF, GUSB,
NEK5, AZU1, MS4A1, ZFAND5, ACTR6, ZNF367, TOMM20, SF3B3, NPHP3, TNNT2, SCN7A, MRPL2, HLA-DRB3, PYGO1, NUMB, UXT, KCNQ2, PKP3, FKBP9, RPL10A, POU3F4, DIABLO, CYP2A13, NME4, IGSF11,
TM9SF3, NUDT14, TAF4, RASGRP3, VCY1B, FGD4, RAPSN, H2BC14, ZW10, PLEKHA8, SLC3A1, MRPL36, EPHB2, WRN, CBX4, MAP2K4, NEMF, COX11, POLR1H, SRI, UNG, ETS2, TPM2, TP53INP2, MOCS3,
CFC1, PCDH7, GSC, PDSS1, SCN11A, AHDC1, AKAP8, APOL2, CERS5, FRK, NCOA3, KRT222, RSL24D1, IPO9, DCANP1, SOX14, DUSP15, FNTA, SSBP3, MAT2A, APEX1, TMOD3, ZMYM6, PPP6C, LRIT1,
CSTF1, YY2, MIS18BP1, MIXL1, FAM184A, CARF, RALGDS, ZKSCAN8P1, CCKAR, LPGAT1, TES, RNF7, ADAP1, TRPC1, CD59, PDE10A, PLPP2, ACOT2, PKD1L2, METTL3, FXYD6-FXYD2, NAP1L2, VMP1, TAS2R8, KPTN,
RPP21, ATAD3A, OLIG2, LSR, EPRS1, AGA, GPT2, WASF3, PNMA3, ALKBH3, IER3IP1, ATRAID, NSMAF, ASS1, DUSP3, NAPA, MAPKAPK5, ST6GALNAC1, MTRR, CPM, NSRP1, FKBP8, NUDCD2, DEFA1, DPYSL5,
BABAM1, CABLES1, APOM, NT5DC1, ICE2P2, NIP7, NKX2-1, FLNC, GNA15, CDHR2, LGALSL, ZNF711, CNNM3, MBNL1, PDCD11, BAAT, MIP, KLF16, MPI, MRTO4, DACT1, LAD1, HBEGF, ULBP3, EPHA2,
KCNJ12, NFIX, MAPK3, ATP6V0A1, ZNF384, LHX9, ZNF557, TADA2B, RAN, P2RX1, IFFO1, FXYD5, SIGLEC11, CLDN11, SEPTIN4, STXBP5, SUPT3H, ITGA5, PDHA2, AP1G2, MRPL21, ITSN1, SEPTIN8, RAB43, UHRF1,
PSMB9, IRAG1, KCNJ16, USP12, SP140, SLC37A4, ACKR1, PDHB, MMD, KLC1, SNX27, SH3TC2, CDC5L, VTCN1, RHO, CX3CR1, NLN, SPN, TM4SF1, NRM, RPF2, KIR2DL3, TOM1, RAVER2, SNTB2,
TPRKB, SNW1, NPBWR1, SIK2, PRLHR, S100A14, MAP4K1, ZBTB49, LHX2, MAT2B, PARM1, WDR55, CTH, ALAD, MAB21L2, FBXL5, AKAP5, SLC27A1, PSMD12, FXR1, TGIF2LX, ZNF280B, TBL2, GATA6, POLM,
GNPTG, PAIP1, AFF2, NAIP, BIRC3, CUL2, POLB, BFAR, SLC24A2, P2RX5, MGST2, WDR24, STX5, PTK6, OPRD1, ART1, HPSE, ZNF595, SLC5A2, WDR74, RB1, TMEM98, LIPA, NPC2, JMJD7-PLA2G4B,
SEC23IP, VAV3, RRN3, PREP, SMARCB1, PRKCG, SLC22A13, OPA1, FZD9, XYLT2, SNX15, HR, ME3, ZFAND6, SRPX2, KREMEN1, RAP1A, HM13, XPO6, FAM3B, NNMT, RAD51, NSFL1C, PACSIN2, MPZ,
PRPF19, VPS39, ESCO1, TIMM17A, KIR2DL5A, TATDN2, MAN1A1, PLCE1, NDRG2, NCALD, ATG5, TREML1, TEC, INCENP, SLCO1C1, HDAC1, RHOB, KAT5, ZMAT4, RRP1, REN, SESN2, UGT1A4, RPH3AL, GGA3,
LAGE3, TRIM48, THRAP3, MYCBP, PSMD5, P2RY8, GABRE, NFIB, ETV7, KCNH8, CDC42SE1, OGDH, POLR1B, SBF1, SLC9A8, CDK4, ORC4, ICE2, CORIN, PIGB, TIMM21, B4GALNT3, DNAJC5, IL11RA, MTHFD1,
MAPK8, ZNF317, KRT35, YY1AP1, CASC3, LINGO2, TCP10L, CHRNA6, BCL2L15, PSPH, IGSF1, SIX6, CFH, NOP9, TNFRSF21, MUC4, ILKAP, IGF2-AS, SLC24A4, KCNT2, IGF2BP1, ARSA, CREBZF, COPS5, RFNG,
SLC6A11, ATP1B2, BIN1

Link: http://locate.imb.uq.edu.au/searchpages/HumanGO:0044464.shtml
